microRNA set: poly(C) RNA binding (GO:0017130)
Species: Homo sapiens
Database: miEAA, GO Annotations indirect mature

microRNAs (126):
hsa-miR-30c-1-3p, hsa-miR-539-5p, hsa-miR-7162-3p, hsa-miR-410-3p, hsa-miR-125b-5p, hsa-miR-190a-3p, hsa-miR-548x-3p, hsa-miR-4648, hsa-miR-5010-3p, hsa-miR-517a-3p, hsa-miR-6086, hsa-miR-888-3p, hsa-miR-1270, hsa-miR-5683, hsa-miR-4753-3p, hsa-miR-4265, hsa-miR-6809-3p, hsa-miR-6835-3p, hsa-miR-17-5p, hsa-miR-3611, hsa-miR-4728-3p, hsa-miR-3662, hsa-miR-6732-3p, hsa-miR-19b-3p, hsa-miR-548g-3p,
hsa-let-7b-3p, hsa-miR-597-3p, hsa-miR-655-5p, hsa-miR-6778-5p, hsa-miR-27b-3p, hsa-miR-377-5p, hsa-miR-4531, hsa-miR-1185-1-3p, hsa-miR-5100, hsa-miR-30a-3p, hsa-miR-5007-3p, hsa-miR-6730-3p, hsa-miR-186-5p, hsa-miR-3678-3p, hsa-miR-144-3p, hsa-miR-98-3p, hsa-miR-4654, hsa-miR-578, hsa-miR-101-3p, hsa-miR-548av-3p, hsa-miR-4769-5p, hsa-miR-98-5p, hsa-miR-3668, hsa-let-7c-3p, hsa-miR-1233-5p,
hsa-miR-5094, hsa-miR-8077, hsa-miR-501-5p, hsa-miR-5692a, hsa-miR-517b-3p, hsa-let-7f-1-3p, hsa-miR-320e, hsa-miR-7-5p, hsa-miR-3163, hsa-miR-16-5p, hsa-miR-2113, hsa-miR-3613-3p, hsa-miR-1245b-3p, hsa-miR-16-1-3p, hsa-miR-6759-5p, hsa-miR-3133, hsa-miR-4434, hsa-miR-493-3p, hsa-miR-30c-5p, hsa-miR-198, hsa-miR-3942-3p, hsa-miR-6505-3p, hsa-miR-6788-5p, hsa-miR-548aq-3p, hsa-miR-548c-3p,
hsa-miR-548ae-3p, hsa-miR-3924, hsa-miR-1185-2-3p, hsa-miR-2117, hsa-miR-5703, hsa-miR-6731-5p, hsa-miR-642b-3p, hsa-miR-4761-3p, hsa-miR-192-5p, hsa-miR-942-3p, hsa-miR-4277, hsa-miR-517c-3p, hsa-miR-30c-2-3p, hsa-miR-124-3p, hsa-miR-6770-5p, hsa-miR-642a-3p, hsa-miR-34a-3p, hsa-miR-3945, hsa-miR-551b-5p, hsa-miR-1-3p, hsa-miR-8085, hsa-miR-215-5p, hsa-miR-620, hsa-miR-2467-3p, hsa-miR-577,
hsa-let-7f-2-3p, hsa-miR-7160-5p, hsa-miR-26a-5p, hsa-miR-4322, hsa-miR-218-5p, hsa-miR-4516, hsa-miR-5689, hsa-miR-3154, hsa-miR-30e-3p, hsa-miR-4663, hsa-miR-584-3p, hsa-let-7a-3p, hsa-miR-4296, hsa-miR-7159-3p, hsa-miR-19a-3p, hsa-miR-4536-3p, hsa-miR-7850-5p, hsa-miR-5011-5p, hsa-miR-4789-5p, hsa-miR-6878-5p, hsa-miR-149-5p, hsa-miR-548aj-3p, hsa-miR-329-5p, hsa-miR-6796-5p, hsa-miR-30d-3p,
hsa-miR-615-3p
